Signature: StemCell_Shim04_25genes_DownRegulated
Species: Homo sapiens
Database: GeneSigDB
Description: Table 6. Top 25 most highly down-regulated genes ?Transcripts that are classified with unknown function by LocusLink Gene Ontology terms have been excluded. ?See table 1
Tissue: Stem Cell
Study organism: Human
Platform: affy_HG-U95Av2
Source paper: PMID 15246160, table61

Genes (24):
- ATF3 (activating transcription factor 3)
- KLF6 (KLF transcription factor 6)
- GADD45B (growth arrest and DNA damage inducible beta)
- IDS (iduronate 2-sulfatase)
- H2AC8 (H2A clustered histone 8)
- TSC22D3 (TSC22 domain family member 3)
- FUS (FUS DNA/RNA binding protein)
- FOSB (FosB proto-oncogene, AP-1 transcription factor subunit)
- TNFAIP3 (TNF alpha induced protein 3)
- PTX3 (pentraxin 3)
- AVP (arginine vasopressin)
- NR4A1 (nuclear receptor subfamily 4 group A member 1)
- DUSP1 (dual specificity phosphatase 1)
- H2AC19 (H2A clustered histone 19)
- CD83 (CD83 molecule)
- AREG (amphiregulin)
- FLT3 (fms related receptor tyrosine kinase 3)
- ZEB1 (zinc finger E-box binding homeobox 1)
- NR4A2 (nuclear receptor subfamily 4 group A member 2)
- JUN (Jun proto-oncogene, AP-1 transcription factor subunit)
- RGS1 (regulator of G protein signaling 1)
- ANXA1 (annexin A1)
- TMEM184B (transmembrane protein 184B)
- HOPX (HOP homeobox)
